Organism: Rattus norvegicus
Source: Rat Genome Database disease ontology annotations
Evidence codes: ISO sequence orthology

Genes annotated directly (6):
- Elp4 (elongator acetyltransferase complex subunit 4): ISO from ClinVar
- Nhs (NHS actin remodeling regulator): ISO from ClinVar PMID:31690835
- Otx2 (orthodenticle homeobox 2): ISO from CTD; ISO from OMIM; ISO from ClinVar PMID:15846561
- Pax6 (paired box 6): ISO from ClinVar PMID:12868034; ISO from ClinVar PMID:16407227
- Smarca4 (SWI/SNF related BAF chromatin remodeling complex subunit ATPase 4): ISO from ClinVar PMID:24658001
- Wnt7b (Wnt family member 7B): ISO from ClinVar PMID:25741868

Disease: syndromic microphthalmia 5
A syndromic microphthalmia characterized by unilateral or bilateral microphthalmia or clinical anophthalmia and variable additional features that has material basis in heterozygous mutation in the OTX2 gene on chromosome 14q22.3.
Identifier: DOID:0111806
Synonyms: ANOPHTHALMIA-MICROPHTHALMIA SYNDROME; MCOPS5; MCOPS5 RETINAL DYSTROPHY, EARLY-ONSET, WITH OR WITHOUT PITUITARY DYSFUNCTION,; OTX2-RELATED SYNDROMIC MICROPHTHALMIA; syndromic microphthalmia/anophthalmia due to OTX2 mutation; syndromic microphthalmia type 5
Parent terms: is a autosomal dominant disease; is a syndromic microphthalmia
